# Human gammaherpesvirus 8 ORF70 (gene: ORF70)

Organism: Homo sapiens
Source: Enrichr library Virus-Host PPI P-HIPSTer 2020
Set type: human proteins that interact, or are predicted to interact, with a virus or viral protein
Resource: http://phipster.org/

Genes (19):
- BAG3 (BAG cochaperone 3)
- BRCA1 (BRCA1 DNA repair associated)
- CLTC (clathrin heavy chain)
- FN1 (fibronectin 1)
- GRB2 (growth factor receptor bound protein 2)
- HSP90AA1 (heat shock protein 90 alpha family class A member 1)
- SFN (stratifin)
- SLC30A8 (solute carrier family 30 member 8)
- SRC (SRC proto-oncogene, non-receptor tyrosine kinase)
- STAT1 (signal transducer and activator of transcription 1)
- STAT3 (signal transducer and activator of transcription 3)
- TYMS (thymidylate synthetase)
- VCAM1 (vascular cell adhesion molecule 1)
- YWHAB (tyrosine 3-monooxygenase/tryptophan 5-monooxygenase activation protein beta)
- YWHAE (tyrosine 3-monooxygenase/tryptophan 5-monooxygenase activation protein epsilon)
- YWHAG (tyrosine 3-monooxygenase/tryptophan 5-monooxygenase activation protein gamma)
- YWHAH (tyrosine 3-monooxygenase/tryptophan 5-monooxygenase activation protein eta)
- YWHAQ (tyrosine 3-monooxygenase/tryptophan 5-monooxygenase activation protein theta)
- YWHAZ (tyrosine 3-monooxygenase/tryptophan 5-monooxygenase activation protein zeta)
